Transcription factor: ETV5 (ETS variant transcription factor 5) (part 2 of 5)
Species: Homo sapiens
Database: UniBind robust binding sites
Method: ChIP-seq peaks with a well-placed motif match, within 1000 bases of a transcription start site; from most of the collection's experiments

Genes with a site, most supported first, continued:
ENSG00000255760 BICD1 BICD1-AS1 FGD4 DNM1L YARS2 AC087588.3 PKP2 ALG10 LINC02963 ALG10B CPNE8 ENSG00000257718 KIF21A SLC2A13 AC006197.2 GXYLT1 YAF2 PPHLN1 ZCRB1 PUS7L IRAK4 TWF1 TMEM117 PLEKHA8P1
ANO6 ENSG00000273015 ARID2 ENSG00000289229 SCAF11 ENSG00000289046 SLC38A4-AS1 LOC124902923 SLC38A4 AMIGO2 PCED1B RPAP3 ENSG00000257433 AC004241.4 SLC48A1 HDAC7 AC121338.1 TMEM106C ENSG00000279840 COL2A1 SENP1 PFKM ASB8 ZNF641 AC090115.1
KANSL2 CCNT1 ADCY6 ADCY6-DT CACNB3 DDX23 DRC2 RPL32P27 FKBP11 ARF3 ENSG00000272822 WNT1 AC011603.3 DDN DDN-AS1 PRKAG1 KMT2D RHEBL1 LMBR1L ENSG00000258017 TUBA1A TUBA1C ENSG00000258101 PRPH TROAP
DNAJC22 SPATS2 MCRS1 TMBIM6 NCKAP5L BCDIN3D-AS1 BCDIN3D AQP5-AS1 RACGAP1 SMARCD1 COX14 AC074032.1 CERS5 FAM186A LARP4 DIP2B ATF1 ENSG00000271490 SLC11A2 CSRNP2 TFCP2 POU6F1 DAZAP2 SLC4A8 SLC4A8-AS1
SCN8A AC068987.2 TMDD1 FIGNL2 ACVR1B NR4A1 ATG101 AC025259.1 KRT80 ENSG00000241146 KRT8 KRT18 EIF4B TNS2 IGFBP6 SOAT2 ENSG00000258074 CSAD ZNF740 SLC61A1 PFDN5 ENSG00000288663 MYG1 MYG1-AS1 AAAS
SP1 PRR13 ENSG00000257379 MAP3K12 ATF7 ATF7-NPFF ATP5MC2 CALCOCO1 CISTR HOTAIR HOXC9 HOXC-AS1 ENSG00000273046 HOXC5 SMUG1 CBX5 HNRNPA1 ENSG00000289154 COPZ1 TMT1B BLOC1S1 ENSG00000258311 RDH5 CD63 CD63-AS1
GDF11 ORMDL2 SARNP DNAJC14 TMEM198B MMP19 PYM1 AC025162.2 CDK2 PMEL AC025162.1 RAB5B SUOX IKZF4 AC034102.8 RPS26 AC034102.3 PA2G4 RPL41 ZC3H10 AC034102.6 MYL6B MYL6 MYL6B-AS1 SMARCC2
AC073896.4 RNF41 NABP2 SLC39A5 ANKRD52 COQ10A PAN2 STAT2 APOF ENSG00000274823 TIMELESS GLS2 ENSG00000285528 BAZ2A PTGES3 NACA HSD17B6 PRIM1 ENSG00000278400 LOC390332 ZBTB39 MYO1A NAB2 STAT6 LRP1
LRP1-AS NXPH4 SHMT2 AC137834.2 R3HDM2 R3HDM2-DT INHBC LOC124902947 ARHGAP9 MARS1 DDIT3 LOC128125814 DCTN2 PIP4K2C ARHGEF25 SLC26A10P B4GALNT1 OS9 AGAP2-AS1 TSPAN31 CDK4 MARCHF9 CYP27B1 METTL1 EEF1AKMT3
ENSG00000257921 TSFM AC025165.4 CTDSP2 LINC03235 LOC101927608 GIHCG ATP23 SLC16A7 MON2 MIRLET7I LINC01465 MIRLET7IHG AC048341.2 DPY19L2 RXYLT1 ENSG00000255642 RXYLT1-AS1 SRGAP1 KICS2 ENSG00000243024 XPOT TBK1 AC135279.4 RASSF3
RASSF3-AS1 AC078962.3 TBC1D30 GNS ENSG00000288591 AC025262.4 LEMD3 LOC124902953 MSRB3 RPSAP52 LLPH LLPH-DT TMBIM4 ENSG00000228144 ENSG00000225422 HELB LINC02420 AC022511.1 RAP1B ENSG00000289173 NUP107 LOC100507250 SLC35E3 ENSG00000256678 ENSG00000289595
MDM2 CPSF6 ENSG00000257818 LYZ AC020656.1 YEATS4 FRS2 CCT2 MIR3913-1 MIR3913-2 BEST3 RAB3IP RAB3IP-DT CNOT2 PRANCR KCNMB4 ENSG00000258168 TSPAN8 LOC124902964 ZFC3H1 THAP2 FAABTP RAB21 TBC1D15 TPH2
ATXN7L3B AC025257.1 CAPS2 GLIPR1L2 KRR1 PHLDA1 ENSG00000257839 NAP1L1 BBS10 OSBPL8 ENSG00000257526 CSRP2 AC124784.1 E2F7 PAWR PPP1R12A PPP1R12A-AS1 LIN7A ACSS3 RLIG1 TMTC3 CEP290 KITLG LOC105369885 DUSP6
ENSG00000139323 POC1B-GALNT4 ATP2B1 ATP2B1-AS1 BTG1 ENSG00000245904 EEA1 ENSG00000257512 NUDT4 UBE2N MRPL42 SOCS2 SOCS2-AS1 CRADD CEP83 CEP83-DT MIR7844 TMCC3 NDUFA12 VEZT FGD6 METAP2 PGAM1P5 ENSG00000285030 AMDHD1
CCDC38 HAL ENSG00000257878 LTA4H RN7SL88P ELK3 CDK17 NEDD1 LINC02453 TMPO TMPO-AS1 SLC25A3 IKBIP ACTR6 SCYL2 DEPDC4 GAS2L3 UTP20 CHPT1 DRAM1 WASHC3 NUP37 PARPBP PAH AC084364.3
HSP90B1 TTC41P MIR3652 UQCC6 NFYB AC089983.2 SLC41A2 NOPCHAP1 ALDH1L2 WASHC4 APPL2 AC078874.1 C12orf75 NUAK1 TCP11L2 POLR3B RIC8B ENSG00000257545 CRY1 AC078929.1 ABTB3 LOC124900324 PWP1 PRDM4 WSCD2
FICD LINC01498 SART3 ENSG00000257221 CORO1C DAO SVOP ENSG00000279630 USP30 ALKBH2 UNG AC007637.1 ACACB AC007570.1 KCTD10 UBE3B FAM222A FAM222A-AS1 GLTP AC007834.1 TCHP AC084876.1 GIT2 C12orf76 ENSG00000286220
ENSG00000290863 IFT81 ATP2A2 ARPC3 GPN3 FAM216A VPS29 RAD9B ENSG00000278993 PPTC7 TCTN1 HVCN1 PPP1CC ENSG00000279925 CCDC63 VHRT SH2B3 ATXN2 ATXN2-AS BRAP ACAD10 ENSG00000257767 ALDH2 MAPKAPK5 MAPKAPK5-AS1
ENSG00000292259 ERP29 TMEM116 NAA25 TRAFD1 HECTD4 RPL6 PTPN11 OAS1 OAS3 OAS2 DDX54 RITA1 SLC8B1 PLBD2 SDSL LINC01234 RBM19 TBX3 MED13L AC079384.2 MAP1LC3B2 AC125603.3 SPRING1 RNFT2
ENSG00000290033 FBXW8 TESC ENSG00000258285 FBXO21 RFC5 WSB2 VSIG10 SUDS3 LOC124903031 PRKAB1-AS1 PRKAB1 BICDL1 RAB35 RAB35-AS1 GCN1 RPLP0 PXN-AS1 PLA2G1B COX6A1 ENSG00000111780 TRIAP1 GATC DYNLL1 SRSF9
POP5 CABP1 CABP1-DT MLEC ACADS SPPL3 C12orf43 OASL2P ENSG00000279001 P2RX7 AC069209.1 P2RX4 CAMKK2 ANAPC5 RNF34 KDM2B ENSG00000256742 ORAI1 MORN3 ENSG00000286586 TMEM120B AC084018.1 LINC01089 TIALD PSMD9
ENSG00000256950 AC069503.4 LINC02985 MLXIP LRRC43 DIABLO VPS33A ENSG00000256861 CLIP1 ENSG00000289831 ZCCHC8 AC127002.2 RSRC2 KNTC1 HCAR3 HCAR1 DENR CCDC62 HIP1R AC027290.1 ENSG00000280138 VPS37B ABCB9 OGFOD2 ENSG00000256028
ARL6IP4 PITPNM2 CDK2AP1 SBNO1 SBNO1-AS1 MIR8072 KMT5A RILPL2 SNRNP35 AC145423.3 RILPL1 TMED2 ENSG00000247373 DDX55 GTF2H3 EIF2B1 TCTN2 ATP6V0A2 DNAH10 CCDC92 AC068790.6 ZNF664 ENSG00000274874 LOC105370047 NCOR2
SCARB1 UBC MIR5188 RPL22P19 DHX37 BRI3BP AACS ENSG00000279233 LINC00939 LINC02826 LINC02372 LOC105370061 SLC15A4 LINC02418 AC055717.2 ENSG00000279650 STX2 RAN ENSG00000256151 AC073578.2 SFSWAP MMP17 ULK1 ENSG00000279283 PUS1
ENSG00000255992 EP400 AC137590.2 EP400P1 AC138466.1 LINC02361 AC148477.2 AC148477.4 FBRSL1 AC131212.1 PXMP2 POLE ENSG00000256632 PGAM5 ANKLE2 GOLGA3 CHFR ENSG00000236617 ZNF605 LOC124903064 ZNF26 ZNF140 ZNF268 TPTE2-AS1 MPHOSPH8
PSPC1 GJB2 CRYL1 IFT88 LOC105370103 IL17D AL161772.1 EEF1AKMT1 RPSAP54 LATS2 SAP18 LOC124900339 SKA3 MRPL57 MICU2 FGF9 ENSG00000289860 SACS LINC00327 TNFRSF19 ENSG00000289332 MIPEP PCOTH SPATA13 PARP4
LOC105370295 CPAP ENSG00000291041 NUP58 AL590787.1 RNF6 AL138966.2 AL159978.1 ENSG00000223782 AL160035.1 USP12 RPL21 ENSG00000234772 ENSG00000275294 GTF3A MTIF3 ENSG00000289827 ENSG00000186184 PDX1 LINC00543 PAN3 ENSG00000261485 POMP ENSG00000289569 UBL3
ENSG00000289302 HMGB1 USPL1 ENSG00000237879 HSPH1 B3GLCT BRCA2 ZAR1L N4BP2L1 ENSG00000270008 N4BP2L2 STARD13 AL627232.1 AL139383.1 ENSG00000288767 RFC3 NBEA RFXAP ALG5 SUPT20H UFM1 LINC00571 PROSER1 NHLRC3 COG6
ENSG00000215483 MRPS31 SLC25A15 SUGT1P3 WBP4 KBTBD7 MTRF1 RGCC LOC105370174 VWA8 VWA8-AS1 DGKH AKAP11 DNAJC15 CCDC122 LACC1 AL512506.1 TSC22D1 ENSG00000225727 NUFIP1 GPALPP1 GTF2F2 TPT1 ENSG00000170919 COG3
ZC3H13 CPB2-AS1 LCP1 ESD SUCLA2 SUCLA2-AS1 NUDT15 MED4 RB1 RB1-DT LPAR6 RCBTB2 AL157813.1 ENSG00000289900 FNDC3A CAB39L SETDB2 PHF11 RCBTB1 EBPL KPNA3 AL136301.1 TRIM13 MIR3613 RNASEH2B
ENSG00000233672 FAM124A INTS6-AS1 WDFY2 DHRS12 ENSG00000231856 ATP7B ALG11 NEK5 LOC101929657 NEK3 MRPS31P5 VPS36 CKAP2 CKAP2-DT ENSG00000290856 ENSG00000250299 ENSG00000273784 SUGT1 SUGT1-DT CNMD DIAPH3 TDRD3 ENSG00000230142 LINC00355
PCDH9 BORA MZT1 DIS3 PIBF1 KLF12 AL353660.1 AL139230.1 TBC1D4 COMMD6 LMO7 LMO7-AS1 RPL7P44 CLN5 ENSG00000283208 FBXL3 MYCBP2-AS1 AC001226.1 MYCBP2 LOC127898562 OBI1 RBM26 RBM26-AS1 NDFIP2 NDFIP2-AS1
LINC01038 SPRY2 MIR17HG GPC6 AL354811.1 ENSG00000289878 TGDS ABCC4 DZIP1 UGGT2 MBNL2 RAP2A AL442067.3 IPO5 FARP1 STK24 ENSG00000224418 DOCK9 ENSG00000260992 UBAC2 UBAC2-AS1 ENSG00000285448 TM9SF2 ENSG00000280734 ENSG00000203441
CLYBL AL137139.2 ZIC5 AL355338.1 PCCA ENSG00000274605 GGACT TMTC4 ENSG00000289594 TPP2 BIVM ERCC5 EFNB2 LIG4 ABHD13 ENSG00000236053 RAB20 NAXD NAXD-AS1 CARS2 ING1 PRECSIT ANKRD10 ENSG00000290808 ARHGEF7
ARHGEF7-AS2 AL353704.1 TUBGCP3 AL139384.2 ATP11A ENSG00000274922 MCF2L ENSG00000235280 ENSG00000289354 AL356740.3 F10-AS2 PROZ PCID2 CUL4A LAMP1 GRTP1 ADPRHL1 DCUN1D2 SLC9D1 TMEM255B CDC16 UPF3A CHAMP1 ENSG00000277252 TTC5
AL356019.1 CCNB1IP1 PARP2 AL355075.4 RPPH1 TEP1 PNP ENSG00000259060 RPS26P9 ENSG00000259130 RNASE2 METTL17 LOC101929718 NDRG2 AL161668.4 MIR6717 ZNF219 TMEM253 HNRNPC SUPT16H LOC107984643 CHD8 TOX4 RAB2B METTL3
SALL2 ENSG00000211808 ENSG00000259003 ENSG00000259054 DAD1 OXA1L OXA1L-DT MRPL52 LRP10 HAUS4 MIR4707 AJUBA ENSG00000258457 ENSG00000259132 C14orf93 PSMB5 PSMB11 ACIN1 C14orf119 CEBPE BCL2L2 BCL2L2-PABPN1 PABPN1 SLC22A17 NGDN
THTPA JPH4 DHRS2 DHRS4 DHRS4-AS1 DHRS4L2 DHRS4L1 NRL DCAF11 FITM1 PSME1 EMC9 RNF31 PSME2 ENSG00000259529 IRF9 REC8 IPO4 AL136295.17 TM9SF1 ENSG00000288820 TINF2 ENSG00000289979 RABGGTA AL096870.6
AL096870.8 LOC124903413 NYNRIN KHNYN CBLN3 SDR39U1 ENSG00000258744 AL161663.2 STXBP6 PRKD1 ENSG00000287142 G2E3 SCFD1 COCH AP4S1 STRN3 HECTD1 HEATR5A HEATR5A-DT ENSG00000258474 AL352984.1 ARHGAP5 ENSG00000258655 RNU6-7 AL161665.2
EGLN3 SPTSSA EAPP RPL23AP8 BAZ1A BAZ1A-AS1 SRP54 ENSG00000258704 ENSG00000151327 PPP2R3C PRORP ENSG00000258790 RPL23AP70 SEPTIN7P1 PSMA6 AL133163.2 BRMS1L AL162311.3 SFTA3 NKX2-1 ENSG00000257520 LOC105370455 SLC25A21 SLC25A21-AS1 ENSG00000289903
SEC23A SEC23A-AS1 GEMIN2 TRAPPC6B PNN PNN-AS1 MIA2 MIA2-AS1 FBXO33 LOC105370460 ENSG00000258828 DORIP1 ENSG00000258633 KLHL28 TOGARAM1 FKBP3 FANCM MIS18BP1 RPS29 RN7SL1 LRR1 ENSG00000258568 RPL36AL MGAT2 DNAAF2
KLHDC1 KLHDC2 NEMF RN7SL2 AL627171.1 ENSG00000282885 ARF6 ENSG00000214900 MIR6076 ENSG00000289531 RN7SKP193 VCPKMT SOS2 L2HGDH DMAC2L CDKL1 AL359397.1 SAV1 ENSG00000289866 PYGL TRIM9 TMX1 FRMD6 ENSG00000258537 RTRAF
PSMC6 GNPNAT1 GNPNAT1-DT FERMT2 AL352979.4 DDHD1 DDHD1-DT AL163953.1 LINC02331 BMP4 CDKN3 CNIH1 GMFB CGRRF1 GCH1 SOCS4 WDHD1 MAPK1IP1L LGALS3 DLGAP5 FBXO34 FBXO34-AS1 ATG14 KTN1 KTN1-AS1
PELI2 AL138995.1 TMEM260 AP5M1 EXOC5 NAA30 CCDC198 ARMH4 PSMA3 ARID4A PSMA3-AS1 TOMM20L ENSG00000258658 TIMM9 KIAA0586 DAAM1 GPR135 JKAMP L3HYPDH PCNX4 PCNX4-DT DHRS7 PPM1A AL049874.3 SIX1
MNAT1 TRMT5 SLC38A6 PRKCH SNAPC1 KCNH5 RHOJ PPP2R5E ENSG00000261242 WDR89 LOC105370532 SGPP1 ESR2 AL161756.1 ZBTB25 ZBTB1 PLEKHG3 SPTB CHURC1-FNTB CHURC1 GPX2 RAB15 MAX LINC02324 ENSG00000214759
AL355076.2 GPHN GARIN2 PALS1 ATP6V1D EIF2S1 TMEM229B PLEKHH1 PIGH ARG2 VTI1B ZFYVE26 ENSG00000258623 LOC107984709 ZFP36L1 ENSG00000289626 ACTN1 DCAF5 AL391262.1 EXD2 GALNT16 AL359317.1 SLC39A9 ERH PLEKHD1
AL157996.2 AL133445.3 SUSD6 SRSF5 ENSG00000259033 COX16 ADAM21 SYNJ2BP SYNJ2BP-COX16 MED6 TTC9 TTC9-DT ENSG00000259115 MAP3K9 MAP3K9-DT ENSG00000275630 PCNX1 AC004825.2 AC004817.3 SIPA1L1 DPF3 DCAF4 ENSG00000239544 ZFYVE1 RBM25
PSEN1 ENSG00000133961 RIOX1 ACOT1 ACOT2 ENSG00000258524 ACOT6 DNAL1 MIR4505 MIDEAS LINC02274 PTGR2 ENSG00000258653 ZNF410 COQ6 FAM161B BBOF1 ENTPD5 ABCD4 NPC2 ISCA2 LTBP2 FCF1 AREL1 YLPM1
DLST RPS6KL1 PGF EIF2B2 ACYP1 ZC2HC1C NEK9 AL049780.2 TMED10 AL691403.2 ENSG00000259687 JDP2 ENSG00000259319 ENSG00000289918 TTLL5 ERG28 TGFB3 GPATCH2L AC016526.4 ANGEL1 ENSG00000288762 LINC02288 CIPC ENSG00000259164 POMT2
GSTZ1 TMED8 SAMD15 AHSA1 VIPAS39 SPTLC2 ENSG00000258668 ALKBH1 SLIRP SNW1 SLIRP-OT1 ADCK1 CEP128 TSHR GTF2A1 GTF2A1-AS1 SEL1L HISLA SPATA7 PTPN21 TTC8 ENSG00000283627 FOXN3 FOXN3-AS1 RN7SKP107
TDP1 KCNK13 PSMC1 ENSG00000275198 CALM1 AL096869.3 TTC7B-AS1 TTC7B-AS2 LINC02321 DGLUCY CCDC88C PPP4R3A ENSG00000279286 TRIP11 CPSF2 NDUFB1 GOLGA5 CHGA ITPK1 ENSG00000258595 LYSET MOAP1 ENSG00000259066 UBR7 GON7
PRIMA1 AL132642.1 OTUB2 DDX24 IFI27L1 PPP4R4 SERPINA10 SERPINA6 SERPINA1 SERPINA11 SERPINA12 SERPINA4 SERPINA5 AL049839.3 SERPINA3 ENSG00000258805 SERPINA13P DICER1 DICER1-AS1 LINC02292 CLMN SYNE3 SYNE3-AS1 GLRX5 SNHG10
BDKRB2 ENSG00000258691 ENSG00000258793 ATG2B GSKIP AK7 PAPOLA ENSG00000260806 LOC105370645 VRK1 CCNK SETD3 CCDC85C AL160313.1 CYP46A1 MIR151B YY1 ENSG00000258982 ENSG00000258504 AL157871.6 SLC25A29 MIR345 SLC25A47 WARS1 WDR25
ENSG00000258620 RN7SKP92 BEGAIN LINC00523 DLK1 ENSG00000275161 SNORD114-23 SNORD114-22 SNORD114-21 LOC100128373 LOC124903387 DIO3 DIO3OS MIR1247 ENSG00000258404 LINC00239 PPP2R5C ENSG00000289049 ENSG00000259088 AL118558.3 ENSG00000289482 DYNC1H1 HSP90AA1 MOK CINP
TECPR2 ANKRD9 LINC02323 RN7SL546P AL132801.1 AMN EXOC3L4 TNFAIP2 ENSG00000289917 ENSG00000259717 EIF5 ENSG00000291313 MARK3 CKB TRMT61A ENSG00000260285 RNU7-160P BAG5 COA8 ENSG00000256500 KLC1 XRCC3 AL132712.1 ATP5MJ TMEM179
LINC02280 MIR4710 AL583722.4 AL583722.2 AKT1 ZBTB42 ENSG00000279140 VESTAR CEP170B CLBA1 CDCA4 NUDT14 ENSG00000257622 PACS2 BRF1 ENSG00000279495 TEX22 CRIP1 ENSG00000257341 TEDC1 TMEM121 ENSG00000254279 ENSG00000238275 ENSG00000276210 IGHV4-80
HERC2P2 ENSG00000276141 ENSG00000290399 LOC283683 NIPA1 NIPA2 CYFIP1 GOLGA6L2 MKRN3 UBE3A ATP10A LINC00929 GABRB3 OCA2 ENSG00000248334 GOLGA8M ENSG00000271616 ENSG00000291258 ENTREP2 TJP1 AC022613.2 LINC02249 ARHGAP11B-DT ARHGAP11B FAN1
MTMR10 ENSG00000259720 LINC02352 LINC03034 KLF13 ARHGAP11A ENSG00000262728 ARHGAP11A-SCG5 GREM1 GREM1-AS1 FMN1 AVEN EMC7 PGBD4 KATNBL1 EMC4 SLC12A6 NOP10 NUTM1 LPCAT4 GOLGA8B AQR LOC105370764 DPH6 DPH6-DT
CDIN1 MEIS2 LINC01852 SPRED1 TSLIG3B RASGRP1 AC113146.1 THBS1 FSIP1 LOC105370941 ENSG00000259580 EIF2AK4 SRP14 SRP14-DT BMF ENSG00000137843 PAK6-AS1 ANKRD63 INAFM2 DISP2 ENSG00000289148 KNSTRN IVD BAHD1 CHST14
CCDC32 KNL1 RAD51 RAD51-AS1 GCHFR DNAJC17 ZFYVE19 SPINT1 SPINT1-AS1 RHOV ENSG00000274798 VPS18 ENSG00000251161 DLL4 INO80 EXD1 CHP1 NDUFAF1 RTF1 RPAP1 TYRO3 JMJD7-PLA2G4B JMJD7 AC020659.2 MIR4310
LOC105370792 SPTBN5 EHD4 PLA2G4E-AS1 PLA2G4D PLA2G4F VPS39 ENSG00000261002 TMEM87A GANC ZNF106 SNAP23 ENSG00000260282 UBR1 TMEM62 CCNDBP1 AC068724.1 LOC124903478 MAPDA LCMT2 TUBGCP4 ZSCAN29 TP53BP1 MAP1A PDIA3
CATSPER2P1 SERF2 ENSG00000262560 SERINC4 HYPK MFAP1 WDR76 FRMD5 GOLM2 ENSG00000289277 CTDSPL2 ENSG00000259595 EIF3J EIF3J-DT SPG11 B2M PATL2 SORD2P DUOXA1 SHF AC051619.7 SLC28A2-AS1 AC051619.11 AFG2B SLC30A4
ENSG00000179362 BLOC1S6 ENSG00000260170 AC090527.3 SQOR SLC12A1 CTXN2 ENSG00000259235 DUT DUT-AS1 CEP152 ENSG00000259700 SHC4 EID1 SECISBP2L GALK2 COPS2 ENSG00000259467 DTWD1 FAM227B SLC27A2 GABPB1 ENSG00000244879 GABPB1-IT1 USP8
TRPM7 LOC128092252 SPPL2A AP4E1 ENSG00000273674 AC020891.2 AC020891.1 DMXL2 SCG3 LYSMD2 RNU6-90P AC090970.2 MAPK6 MAPK6-DT AC023906.3 ENSG00000259709 MYO5C MYO5A ARPP19 ATOSA ENSG00000287500 UNC13C RSL24D1 RAB27A PIGB
PIGBOS1 CCPG1 PIERCE2 DNAAF4 DNAAF4-CCPG1 PYGO1 ENSG00000285805 NEDD4 RFX7 MNS1 LINC03065 TCF12-DT TCF12 ENSG00000285253 CGNL1 AC025271.3 POLR2M LIPC AC084781.1 AC084781.2 MINDY2 MINDY2-DT ENSG00000259353 ENSG00000259738 SLTM
CCNB2 MIR2116 GCNT3 GTF2A2 BNIP2 ENSG00000259238 ICE2 RORA-AS1 RORA AC009560.1 ENSG00000259564 VPS13C ENSG00000259251 Metazoa_SRP TLN2 TPM1 ENSG00000259498 LACTB RPS27L RAB8B APH1B USP3 FBXL22 HERC1 DAPK2-AS1
SNX1 CIAO2A SNX22 PPIB CSNK1G1 TRIP4 ZNF609 AC091231.1 OAZ2 RBPMS2 PIF1 PLEKHO2 ENSG00000249240 SPG21 SLC51B PDCD7 CLPX PARP16 RNU5A-1 RNU5B-1 IGDCC3 DPP8 SLC24A1 INTS14 DENND4A
RAB11A DIS3L DIS3L-AS1 MAP2K1 SNAPC5 MIR4512 ZWILCH RPL4 LCTL LINC01169 SMAD3 SMAD3-AS1 AAGAB IQCH MAP2K5 MAP2K5-DT RNU6-1 PIAS1 CALML4 CLN6 FEM1B ENSG00000260657 CORO2B ENSG00000259265 EWSAT1
AC027088.2 GLCE KIF23 KIF23-AS1 RPLP1 ENSG00000245750 TLE3 RNU6-745P UACA KRT8P9 THAP10 LRRC49 THSD4 CT62 MYO9A SENP8 ENSG00000260173 GRAMD2A PKM HEXA HEXA-AS1 ENSG00000260729 ENSG00000243007 ARIH1 ENSG00000261423
AC100827.4 LINC02259 BBS4 HIGD2B ADPGK ADPGK-AS1 NEO1 NPTN CD276 LOXL1 STOML1 PML STRA6 AC023300.1 AC090826.2 SEMA7A UBL7 UBL7-DT ARID3B ENSG00000275527 EDC3 CYP1A1 CSK CPLX3 ULK3
SCAMP2 MPI COX5A SCAMP5 PPCDC ENSG00000260483 PRMT2IP ENSG00000261779 COMMD4 NEIL1 ENSG00000275645 MAN2C1 ENSG00000260274 AC105137.2 PTPN9 SNUPN SNX33 IMP3 ENSG00000260892 CSPG4 CIMAP1C LOC101929408 ENSG00000187812 ENSG00000291009 UBE2Q2
FBXO22 ETFA ISL2 SCAPER RCN2 TSPAN3 HMG20A PEAK1 LOC105370906 LINGO1 LINGO1-AS1 ENSG00000214646 ENSG00000290666 AC104758.2 TBC1D2B SH2D7 CIB2 IDH3A SKIC8 AC090607.5 ENSG00000259413 IREB2 HYKK PSMA4 CHRNA5
RPL18P11 ADAMTS7 MORF4L1 RASGRF1-AS1 TMED3 MTHFS AC015871.7 ST20-MTHFS ENSG00000288604 ZFAND6 FAH ARNT2 ARNT2-DT TLNRD1 ENSG00000277782 EFL1 SAXO2 RPS17 ENSG00000278013 ENSG00000284803 AP3B2 SNHG21 AC105339.6 WHAMM HOMER2
RAMAC C15orf40 ENSG00000288850 BTBD1 MIR4515 UBE2Q2P1 LINC00933 ZSCAN2 ENSG00000176700 ENSG00000291159 WDR73 NMB SEC11A ZNF592 AC012291.2 SLC28A1 ENSG00000286505 PDE8A ENSG00000291212 MRPS11 MRPL46 DET1 ENSG00000173867 AEN ISG20
MFGE8 ABHD2 AC013565.3 RNU7-195P ENSG00000259699 RLBP1 FANCI MIR6766 ENSG00000279708 LOC105371031 TICRR KIF7 WDR93 PEX11A MESP1 MESP2 ANPEP AP3S2 ARPIN ARPIN-AP3S2 IDH2 RN7SL346P SEMA4B GDPGP1 CIB1
ENSG00000284626 TTLL13 ENSG00000261147 NGRN ENSG00000275674 ZNF774 IQGAP1 CRTC3 BLM CRTC3-AS1 RN7SL363P MAN2A2 UNC45A HDDC3 RCCD1 ENSG00000258384 VPS33B VPS33B-DT AC068831.6 ENSG00000284946 ENSG00000258665 SLCO3A1 ENSG00000272298 AC106028.2 AC106028.4
ENSG00000272888 ENSG00000289200 CHD2 MIR3175 RGMA MCTP2 NR2F2 MIR1469 ENSG00000259275 ARRDC4 LINC02251 LINC02351 FAM169BP IGF1R LUNAR1 SYNM ENSG00000259475 ENSG00000261054 TTC23 LRRC28 AC015660.2 AC015660.5 MEF2A LYSMD4 LINS1
ASB7 ENSG00000259579 ALDH1A3-AS1 AC019254.2 CHSY1 SELENOS SNRPA1 SNRPA1-DT PCSK6 PCSK6-AS1 ENSG00000289271 LOC124903567 LINC02348 TM2D3 ENSG00000289028 TARS3 DDX11L10 POLR3K SNRNP25 RHBDF1 MPG LUC7L FAM234A RGS11 AXIN1
MRPL28 PGAP6 RPL23AP5 DECR2 RAB11FIP3 ENSG00000230428 CAPN15 ENSG00000277142 ENSG00000261691 PRR35 PIGQ NHLRC4 ENSG00000282907 RAB40C METTL26 MCRIP2 WDR90 ENSG00000228201 RHOT2 RHBDL1 STUB1 STUB1-DT ENSG00000279441 WDR24 Z92544.2
METRN ANTKMT HAGHL CIAO3 MSLN LMF1 SOX8 CEROX1 SSTR5 SSTR5-AS1 ENSG00000260403 ENSG00000259910 TPSP2 UBE2I AC120498.9 BAIAP3 TSR3 GNPTG UNKL UQCC4 PERCC1 CLCN7 PTX4 TELO2 CRAMP1
IFT140 JPT2 MAPK8IP3 MRPS34 EME2 NUBP2 SPSB3 IGFALS MSRB1 RPL3L NDUFB10 RPS2 ENSG00000255198 ENSG00000255513 SNORA78 TBL3 ENSG00000277602 SYNGR3 AC005606.2 ZNF598 NHERF2 NTHL1 TSC2 PKD1 MIR3180-5
RAB26 TRAF7 SNORD60 SNHG19 ENSG00000281010 MLST8 AC009065.7 E4F1 ECI1 RNPS1 ENSG00000260778 TEDC2 ENSG00000260874 TBC1D24 ENSG00000279520 AMDHD2 ENSG00000215154 LOC652276 ENSG00000260565 KCTD5 ENSG00000279901 PRSS27 SRRM2 SRRM2-AS1 ZG16B
PRSS22 AC003965.2 LOC101929566 FLYWCH1 PAQR4 AC004233.3 AC004233.1 ENSG00000289281 AC004233.2 TNFRSF12A CLDN6 LOC100128770 MMP25 LOC124900372 IL32 RNU1-22P AC108134.3 LOC124903629 ZNF205 ZNF213 ZNF213-AS1 ENSG00000228146 AJ003147.1 OR1F1 ZNF200
LINC00921 ENSG00000290183 ZNF263 AC025283.2 ZNF174 ZSCAN32 NAA60 ZNF597 ENSG00000263212 MIR6126 C16orf90 RPL18P12 SLX4 DNASE1 TRAP1 LOC105371062 ENSG00000288935 GLIS2 GLIS2-AS1 PAM16 ENSG00000280063 VASN DNAJA3 AC012676.3 HMOX2
NMRAL1 UBALD1 MGRN1 NUDT16L1 DNAAF8 ANKS3 SEPTIN12 SMIM22 ENSG00000285952 UBN1 GLYR1 PPL SEC14L5 C16orf89 ALG1 EEF2KMT VPS51P1 ENSG00000260338 ABAT ENSG00000140650 TMEM186 USP7-AS1 USP7 AC087190.2 HAPSTR1
AC012178.1 ENSG00000261617 ATF7IP2 NUBP1 ENSG00000289073 CLEC16A SOCS1 PRM3 LOC124900380 RMI2 LOC105371083 ENSG00000262636 LITAF SNN TXNDC11 ZC3H7A AC010654.1 RSL1D1 ENSG00000263307 GSPT1 SNX29 NPIPB2 ENSG00000259899 AC010333.3 CPPED1
ENSG00000262801 ERCC4 ENSG00000262097 MRTFB PARN NOMO1 PKD1P3 AC138932.2 MIR3180-1 PDXDC1 KIAA2013P1 NTAN1 RRN3 ENSG00000260735 PKD1P6 AC126763.1 MIR3180-4 MIR6506 NDE1 MARF1 MIR484 MYH11 CEP20 ABCC1 NOMO3
ENSG00000291270 NOMO2 ABCC6P1 AC136618.1 RPS15A SMG1 ENSG00000260352 TMC7 COQ7 COQ7-DT ENSG00000260430 ITPRIPL2 ENSG00000261427 LOC124903658 TMC5 AC130456.4 CCP110 KNOP1 IQCK GPRC5B GP2 ENSG00000263237 ACSM5 ACSM2B THUMPD1
REXO5 ERI2 LYRM1 DCUN1D3 LOC107984888 DNAH3 LDAF1 ANKS4B LOC105371123 ABCA15P ENSG00000283421 METTL9 AC005632.3 OTOA RRN3P1 UQCRC2 AC092119.2 ENSG00000260395 PDZD9 SDR42E2 EEF2K POLR3E CDR2 CDR2-DT SMG1P1
RRN3P3 ENSG00000291060 USP31 SCNN1G COG7 LOC124903667 UBFD1 EARS2 NDUFAB1 PALB2 DCTN5 RBBP6 TNRC6A SLC5A11 ARHGAP17 ENSG00000260714 ENSG00000262587 LCMT1P1 LINC02175 AC133552.5 ZKSCAN2 ZKSCAN2-DT NSMCE1 NSMCE1-DT KATNIP
GTF3C1 XPO6 SBK1 LOC124903670 CLN3 ENSG00000261832 ENSG00000271495 ENSG00000278665 ENSG00000278725 AC145285.2 ATXN2L AC145285.3 SH2B1 TUFM AC133550.3 RABEP2 NFATC2IP MIR4517 SPNS1 ENSG00000261067 AC109460.1 ENSG00000291188 ENSG00000284685 AC009093.4 ENSG00000198106
ENSG00000289029 NPIPB11 ENSG00000205534 MIR3680-2 SLC7A5P1 ENSG00000288632 QPRT KIF22 MAZ AC009133.4 PRRT2 ENSG00000238045 ENSG00000280893 PAGR1 CDIPT CDIPTOSP AC120114.2 SEZ6L2 ASPHD1 TMEM219 TAOK2 HIRIP3 INO80E ALDOA AC093512.1
PPP4C TBX6 YPEL3 YPEL3-DT GDPD3 CORO1A ENSG00000261416 SGF29P2 ENSG00000273724 SMG1P5 CD2BP2 ENSG00000260219 TBC1D10B ZNF48 DCTPP1 ITGAL AC116348.3 ENSG00000261332 ZNF768 ENSG00000278922 ZNF747 ZNF747-DT ENSG00000261459 ZNF688 AC002310.2
ZNF689 ENSG00000289491 ENSG00000260678 ENSG00000288983 PRR14 FBRS SRCAP SRCAP-AS1 PHKG2 RNF40 CFAP119 ENSG00000280211 ZNF629 MIR762HG MIR4519 BCL7C MIR762 AC135048.2 FBXL19 FBXL19-AS1 SETD1A AC135048.3 HSD3B7 STX4 ZNF668
ZNF646 BCKDK KAT8 AC135050.5 PRSS8 PRSS36 FUS AC009088.1 PYCARD PYCARD-AS1 ZNF843 ARMC5 AC026471.1 TGFB1I1 AC026471.3 RUSF1 RUSF1-DT AC074050.2 CLUHP3 KRABD5 ZNF267 LOC100421259 SHCBP1 AC092368.3 ENSG00000280376
ORC6 PHKB ITFG1 ABCC12 ABCC11 LONP2 SIAH1 AC026470.3 N4BP1 ENSG00000289119 LOC105371240 ZNF423 CNEP1R1 TENT4B ADCY7 MIR6771 BRD7 AC007493.2 NKD1 AC007608.2 ENSG00000278909 ENSG00000260249 NOD2 LINC02168 LINC02128
AC009166.3 SOD1P2 SALL1 LOC105371256 ENSG00000261047 LOC107984901 TOX3 CHD9 RBL2 FTO ENSG00000280392 AC018553.2 ENSG00000228695 CES1P1 GNAO1 GNAO1-DT ENSG00000261439 OGFOD1 NUDT21 BBS2 MT1E ENSG00000205361 ENSG00000291095 ENSG00000205360 MT1F
MT1X ENSG00000259827 NUP93 NUP93-DT HERPUD1 NLRC5 RSPRY1 ARL2BP CX3CL1 CCL17 CIAPIN1 COQ9 POLR2C DOK4 ADGRG1 ADGRG3 AC018552.2 KATNB1 KIFC3 LOC388282 USB1 ZNF319 MMP15 CFAP20 ENSG00000260927
CSNK2A2 AC009107.1 CFAP263 GINS3 AC009118.2 NDRG4 SETD6 ENSG00000289004 CNOT1 SLC38A7 GOT2 ENSG00000245768 AC012325.1 ENSG00000246898 BEAN1 BEAN1-AS1 ENSG00000260851 TK2 AC010542.4 CMTM3 CMTM4 PDP2 RRAD CIAO2B CES2
CES4A CBFB B3GNT9 TRADD FBXL8 NOL3 E2F4 ELMO3 ENSG00000280163 FBXL9P TMEM208 PLEKHG4 TPPP3 ZDHHC1 ATP6V0D1 ATP6V0D1-DT AGRP RIPOR1 CTCF LOC100505942 CARMIL2 ACD PARD6A ENKD1 C16orf86
GFOD2 CENPT THAP11 NUTF2 EDC4 ENSG00000263126 CTRL PSMB10 ENSG00000261884 LCAT SLC12A4 DPEP2 ENSG00000289618 DUS2 DDX28 AC020978.4 PLA2G15 SLC7A6OS PRMT7 RNU4-30P ENSG00000279693 SMPD3 AC099521.3 ZFP90 AC126773.6
CDH3 TANGO6 HAS3 UTP4 CHTF8 DERPC SNTB2 ENSG00000260914 PDF NIP7 COG8 TMED6 ENSG00000259900 TERF2 CYB5B NFAT5 MIR1538 NQO1 NQO1-DT NOB1 WWP2 ENSG00000291265 PDXDC2P-NPIPB14P PDXDC2P ENSG00000290709
PDPR CLEC18C ENSG00000247228 EXOSC6 DDX19B ENSG00000260537 DDX19A DDX19A-DT ST3GAL2 FCSK COG4 SF3B3 IL34 ENSG00000260156 VAC14 CMTR2 LOC102723786 CALB2 ENSG00000261348 TLE7 ZNF23 ENSG00000247324 ZNF19 CHST4 AC010547.2
TAT-AS1 MARVELD3 AC009097.2 PHLPP2 AC009097.4 ZNF821 IST1 DHODH ENSG00000289937 HP HPR DHX38 TXNL4B PMFBP1 ZFHX3-AS1 LINC01572 ZFHX3 HCCAT5 ENSG00000261227 PSMD7 PSMD7-DT AC009053.2 PDPR2P RFWD3 TMPOP2
MLKL WDR59 AC099508.2 ENSG00000240338 LOC100506281 BCAR1 CFDP1 AC009163.7 CHST6 ENSG00000291051 TMEM231 GABARAPL2 ADAT1 KARS1 ENSG00000166848 CPHXL MON1B NUDT7 VAT1L WWOX MAF LINC01229 MAFTRR DYNLRB2 ENSG00000259867
CMC2 CENPN ENSG00000286221 ATMIN ENSG00000260213 C16orf46-AS1 C16orf46 ENSG00000245059 RNU6-1191P AC092718.9 GAN ENSG00000289067 ENSG00000279021 MIR7854 AC099524.1 ENSG00000289733 HSD17B2 MPHOSPH6 ENSG00000261029 HSBP1 CDH13-AS2 ENSG00000288849 MLYCD MBTPS1 ENSG00000260018
TAF1C MEAK7 ENSG00000261471 COTL1 KLHL36 USP10 ZDHHC7 LINC02139 MIR5093 GSE1 GINS2 AC018695.6 RNU1-103P COX4I1 EMC8 AC018695.8 AC135012.2 FOXF1 MTHFSD FLJ30679 C16orf95 C16orf95-DT AC010531.7 FBXO31 MAP1LC3B
AC105429.1 ZCCHC14 ZCCHC14-DT KLHDC4 ENSG00000260498 AC126696.1 BANP ENSG00000260420 AC134312.6 ZNF469 ZFPM1 ZC3H18 ENSG00000289151 CYBA RNF166 ENSG00000224888 CDT1 APRT GALNS TRAPPC2L CBFA2T3 ENSG00000205018 ENSG00000261226 ACSF3 CDH15
SLC22A31 ZNF778 ZNF778-DT ANKRD11 ENSG00000287351 RNU6-430P ENSG00000197912 RPL13 ENSG00000200084 DPEP1 CHMP1A SPATA33 LINC02166 VPS9D1 ZNF276 FANCA TCF25 MC1R DEF8 CENPBD1P AFG3L1P DBNDD1 DRC4 URAHP AC133919.1
LINC02193 AC133919.2 RPH3AL ENSG00000262294 LIAT1 LOC105371430 VPS53 TLCD3A GEMIN4 DBIL5P LOC101927727 NXN TIMM22 ABR YWHAE CRK MYO1C INPP5K PITPNA-AS1 SLC43A2 RILP PRPF8 AC130343.2 TLCD2 MIR22
WDR81 MIR22HG SERPINF2 RPA1 SMYD4 ENSG00000262445 DPH1 OVCA2 AC090617.10 MIR212 MIR132 HIC1 SMG6 SRR TSR1 ENSG00000289388 METTL16 PAFAH1B1 CLUH RAP1GAP2 OR1E1 OR1E2 TRPV3 AC027796.1 CTNS
SHPK ENSG00000262304 EMC6 TAX1BP3 P2RX5 P2RX5-TAX1BP3 HASPIN ITGAE CAMKK1 ZZEF1 CYB5D2 ANKFY1 UBE2G1 MYBBP1A AC118754.2 ENSG00000261863 MED11 AC091153.4 TM4SF5 VMO1 ENSG00000280254 MINK1 ENSG00000230201 CHRNE RNF167
SLC25A11 PFN1 SPAG7 AC004771.4 CAMTA2 AC004771.3 ENSG00000262678 ENSG00000227495 ZNF232 ZNF232-AS1 ZNF594 ZNF594-DT RABEP1 NUP88 RPAIN C1QBP DHX33 ENSG00000262099 DERL2 MIS12 SMIM48 WSCD1 PIMREG TXNDC17 KIAA0753
LOC122526780 MED31 C17orf100 XAF1 TEKT1 ALOX12P2 RNASEK-C17orf49 BACC1 ENSG00000267047 ENSG00000267532 SLC16A13 ASGR2 ASGR1 ENSG00000279812 DLG4 ACADVL PHF23 ELP5 CTDNEP1 CLDN7 SLC2A4 YBX2 EIF5A GPS2 NEURL4
KCTD11 TMEM95 AC026954.3 TNK1 PLSCR3 NLGN2 TMEM256 ENSG00000262481 TMEM102 AC113189.1 FGF11 ENSG00000272884 CHRNB1 ZBTB4 ENSG00000181222 TNFSF12 TNFSF12-TNFSF13 TNFSF13 AC016876.3 SENP3 EIF4A1 SNORA48 ENSG00000264772 SNORA67 CD68
MPDU1 MPDU1-AS1 SHBG FXR2 SAT2 ATP1B2 WRAP53 DNAH2 ENSG00000288748 ENSG00000288929 CYB5D1 NAA38 CHD3 RNF227 CNTROB TRAPPC1 GUCY2D ENSG00000279174 ENSG00000214999 HES7 PER1 VAMP2 ENSG00000263620 MIR4521 ENSG00000271002
LINC00324 RANGRF SLC25A35 KRABD2 AC135178.4 RPL26 ENSG00000263809 ENSG00000288750 NDEL1 MYH10 CCDC42 NTN1 CFAP52 STX8 USP43 AC118755.2 GAS7 SCO1 ADPRM TMEM220 TMEM220-AS1 ENSG00000285220 AC015908.2 ENSG00000289964 ZNF18
ENSG00000289910 LINC00670 ARHGAP44 ARHGAP44-AS1 ELAC2 LINC02093 COX10 COX10-DT AC005224.1 HS3ST3B1 PMP22 LOC124903931 ENSG00000279660 TVP23C TVP23C-CDRT4 TRIM16 ZNF286A ENSG00000255104 ADORA2B TTC19 ZSWIM7 AC002553.1 NCOR1 PIGL CENPV
AC093484.2 ENSG00000239203 SNHG29 ENSG00000277108 LRRC75A ZNF624 AC098850.2 RNASEH1P2 MPRIP AC104024.4 ENSG00000225442 PLD6 FLCN ENSG00000264187 COPS3 RASD1 AC020558.6 PEMT AC020558.1 RAI1 DRC3 TOM1L2 GID4 ATPAF2 DRG2
MYO15A ALKBH5 FLII MIEF2 AC127537.1 SMCR8 TOP3A SHMT1 EVPLL FOXO3B ZNF286B TRIM16L TVP23B PRPSAP2 SLC5A10 SACK1G ENSG00000263934 EPN2 B9D1 MAPK7 MFAP4 SLC47A1 ALDH3A2 ENSG00000262681 ULK2
AKAP10 SPECC1 ENSG00000233098 CCDC144NL USP22 DHRS7B TMEM11 TMEM11-DT NATD1 MAP2K3 WSB1 MIR4522 LINC03146 ENSG00000263368 LYRM9 ENSG00000266202 NLK TMEM97 TNFAIP1 IFT20 POLDIP2 VMA12 ENSG00000258924 VTN FOXN1
UNC119 PIGS ALDOC ENSG00000227543 BLTP2 SUPT6H SDF2 PROCA1 RPL23A SNORD42B NEK8 TRAF4 AC010761.4 AC010761.5 FAM222B ERAL1 AC024267.3 FLOT2 AC024267.6 PHF12 SEZ6 MYO18A TAOK1 MIR4523 ABHD15
ANKRD13B CORO6 AC104564.2 SSH2 AC023389.1 EFCAB5 NSRP1 AC104984.2 hsa-mir-423 MIR423 MIR3184 GOSR1 AC005562.1 ENSG00000248121 ENSG00000290395 ENSG00000290928 AC127024.2 ENSG00000264538 CRLF3 ATAD5 TEFM AC138207.4 NF1 MIR4733HG MIR4733
